Organism: Homo sapiens
Source: Harmonizome dataset CTD Gene-Chemical Interactions
Set type: chemical
Association: gene-chemical associations by manual literature curation
Measurement: association by literature curation

Genes (7):
- AFP (alpha fetoprotein)
- ALB (albumin)
- BDNF (brain derived neurotrophic factor)
- CASP3 (caspase 3)
- CDKN1A (cyclin dependent kinase inhibitor 1A)
- NGF (nerve growth factor)
- RB1 (RB transcriptional corepressor 1)

Gene list: panaxydol
An acetylenic compound that has formula C17H24O2. (Chemical Entities of Biological Interest Ontology, CHEBI_66723)
Link: http://ctdbase.org/detail.go?type=chem&acc=C055778
